DNA nuclease activity
Xenopus tropicalis, Gene Ontology annotations

Catalysis of the cleavage of ester linkages within deoxyribonucleic acid.

Identifier: GO:0004536
Synonyms: deoxyribonuclease activity
Parent terms: is a nuclease activity; is a catalytic activity, acting on DNA
Child terms with annotated genes: DNA endonuclease activity (43); DNA exonuclease activity (19)
Aspect: molecular function
Evidence codes: IBA biological aspect of ancestor; IEA electronic annotation

Genes annotated directly (1):
- dffb (DNA fragmentation factor, 40kDa, beta polypeptide (caspase-activated DNase)): enables, IBA

Genes annotated directly: enables, IEA (6):
dnase1l2 LOC100497175 dnase1 dnase1l3 dnase1l1 dnase1l1.2

Further genes annotated to more specific terms (51):
- alkbh1 (alkB homolog 1, histone H2A dioxygenase)
- ankle1 (ankyrin repeat and LEM domain containing 1)
- apex1 (APEX nuclease (multifunctional DNA repair enzyme) 1)
- apex2 (apurinic/apyrimidinic endodeoxyribonuclease 2)
- aplf (aprataxin and PNKP like factor)
- bivm (basic, immunoglobulin-like variable motif containing)
- dclre1a (DNA cross-link repair 1A)
- dclre1c (DNA cross-link repair 1C)
- dicer1 (dicer 1, ribonuclease III)
- dna2 (DNA replication helicase/nuclease 2)
- dnase2 (deoxyribonuclease II, lysosomal)
- dnase2b (deoxyribonuclease II beta)
- endog (endonuclease G)
- ercc4 (excision repair cross-complementation group 4)
- ercc5 (excision repair cross-complementation group 5)
- exd2 (exonuclease 3'-5' domain containing 2)
- exo1 (exonuclease 1)
- exog (exo/endonuclease G)
- fan1 (FANCD2/FANCI-associated nuclease 1)
- fen1 (flap structure-specific endonuclease 1)
- gen1 (GEN1, Holliday junction 5' flap endonuclease)
- LOC101734301 (flap endonuclease 1)
- LOC116406574
- LOC116407079 (uncharacterized LOC116407079)
- LOC116411078 (flap endonuclease GEN homolog 1-like)
- meiob (meiosis specific with OB domains)
- mgme1 (mitochondrial genome maintenance exonuclease 1)
- mre11 (MRE11 homolog, double strand break repair nuclease)
- mus81 (MUS81 structure-specific endonuclease subunit)
- neil1 (nei-like DNA glycosylase 1)
- neil2 (nei-like DNA glycosylase 2)
- neil3 (nei-like DNA glycosylase 3)
- nthl1 (nth-like DNA glycosylase 1)
- ogg1 (8-oxoguanine DNA glycosylase)
- pld3 (phospholipase D family member 3)
- polb (polymerase (DNA directed), beta)
- pold1 (polymerase (DNA directed), delta 1, catalytic subunit)
- pole (polymerase (DNA directed), epsilon, catalytic subunit)
- polg (polymerase (DNA) gamma, catalytic subunit)
- proser1 (proline and serine rich 1)
- rad51c (RAD51 paralog C)
- rad9a (RAD9 checkpoint clamp component A)
- rad9b (RAD9 checkpoint clamp component B)
- rag1 (recombination activating gene 1)
- rps3 (ribosomal protein S3)
- slx1a (SLX1 homolog A, structure-specific endonuclease subunit)
- snd1 (staphylococcal nuclease and tudor domain containing protein 1)
- tatdn1 (TatD DNase domain containing 1)
- trex2 (three prime repair exonuclease 2)
- XB5765667 (uncharacterized XB5765667)
- zranb3 (zinc finger RAN-binding domain containing 3)
